Compound: mifepristone
Species: Homo sapiens
Database: DSigDB
Evidence: ChEMBL activity

Targets (9):
- NPSR1 (neuropeptide S receptor 1): Potency 12589.3 nM
- NFE2L2 (NFE2 like bZIP transcription factor 2): Potency 23109.3 nM
- BAZ2B (bromodomain adjacent to zinc finger domain 2B): Potency 12589.3 nM
- CBX1 (chromobox 1): Potency 25118.9 nM
- DRD1 (dopamine receptor D1): Potency 2310.8 nM
- KDM4A (lysine demethylase 4A): Potency 15848.9 nM
- MTOR (mechanistic target of rapamycin kinase): Potency 11668.1 nM
- EHMT2 (euchromatic histone lysine methyltransferase 2): Potency 12589.3 nM; Potency 9466.2 nM; Potency 2818.4 nM
- MPHOSPH8 (M-phase phosphoprotein 8): Potency 11917.3 nM; Potency 15848.9 nM
